Organism: Macaca mulatta
Source: Gene Ontology annotations
Aspect: molecular function
Evidence codes: IEA electronic annotation

Genes annotated directly (2):
- POLB (DNA polymerase beta): enables, IEA
- POLM (DNA polymerase mu): enables, IEA

Further genes annotated to more specific terms (265):
IGHMBP2 A0A5F7ZA72 SMARCB1 A0A5F8AFW1 RAD54L RAD50 ATAD5 A0A5F7ZY91 RAD54B RFC3 EXOG POLD4 ERCC3 MCM3 TDP2 TET2 MCM5 RAD54L2 TWNK TERF1 DNMT3B DHX30 RECQL CHD6 TDG
CECR2 POLD3 DNA2 POLN ANKLE1 NYNRIN DFFB ALKBH2 MORC2 TOP1 RAD51D CHD1 A0A5F8ALF4 MBD4 TET3 A0A5F7ZBV9 POLG2 PLD3 POLI DCLRE1B CDK7 LOC719262 GEN1 TERF2 MSH2
DDX3X USP30 DNASE2B XRCC1 RAG1 PIF1 A0A5F7ZDG8 SMARCA4 A0A5F8A7E5 A0A5F8AGL5 RAD51C FBH1 MCM6 TOP2A EME2 TOP3A APLF DNASE1L3 PMS2 ERCC4 PCNA REV1 APEX2 TTF2 SMARCAD1
DSCC1 NEIL3 NAV2 SMARCAL1 EME1 DDX11 RAD17 METTL4 MCM4 ERCC2 SPO11 A0A5F7ZTT7 DKC1 N4BP2 SLX1A NEIL1 A0A5F8AGV2 ERCC6 CHD5 PDS5A PGBD5 TERT TET1 SMARCA5 UPF1
BIVM POLE BLM MSH5 CHD7 POLQ RBBP8 RFC1 RECQL5 TOP2B ZGRF1 A0A5F7ZV64 WRN REV3L A0A5F7ZIA3 WRNIP1 MCM2 FEN1 NEIL2 LIG4 A0A5F8A5A2 HFM1 TP53 A0A5F8ACK1 XRCC3
DNASE1L1 TATDN1 A0A5F8ALL2 A0A5F7ZZ33 FAN1 RAD9A BTAF1 PLD4 DHX36 TATDN3 NTHL1 A0A5F8A103 EXD2 TOP1MT TBC1D13 ZRANB3 SUPV3L1 HLTF POLA1 ERCC5 ASCC3 F6YRS3 MLH1 CHD8 SRCAP
A0A5F7ZKA1 HELQ XRCC5 POLD1 ASTE1 POLH TREX1 HEMK2 PRIMPOL G3BP1 MLH3 DHX9 RAD51B A0A5F7Z7S6 SMARCC1 MEIOB SMARCD2 DNASE1L2 SMARCA2 DCLRE1A MUS81 FANCM SMARCA1 RFC5 MYD88
MSH6 ERCC1 POLL DDX1 RAD51 AEN LIG3 MUTYH ERCC6L NME7 SND1 A0A5F8ARJ5 MCM9 RSF1 DNASE2 SLC25A16 ARID2 ALKBH4 NIPBL DCLRE1C DNMT1 MCM8 BPTF SMARCE1 A0A5F8AR17
RUVBL2 ALKBH3 MPG SMARCD1 XRCC2 POLK RFC4 POLG CHTF18 REXO2 A0A5F7ZPG5 DNMT3A HELB A0A5F7ZX02 OGG1 ARID1A RUVBL1 WAPL BRIP1 MSH4 NME5 MRE11 MSH3 LIG1 THAP9
SMUG1 A0A5F7ZZ89 TEP1 DICER1 RPS3 MGME1 TOP3B PMS1 APEX1 HELLS XRCC6 FTO SMARCD3 RFC2 ATRX MAU2 UNG PDS5B SMARCC2 A0A5F7Z8Z3 ALKBH1 CHD2 CHD3 SETMAR A0A5F8A0F8
HMGA2 CHD1L MCM7 SETX TDP1 RTEL1 EXO5 CHD4 DNTT INO80 MYO18A DNASE1 EXO1 NME8 ISG20

GO term: catalytic activity, acting on DNA
Catalytic activity that acts to modify DNA.
Identifier: GO:0140097
Parent terms: is a catalytic activity, acting on a nucleic acid
Child terms with annotated genes: DNA strand exchange activity (1); DNA ligase activity (3); DNA topoisomerase activity (7); DNA nuclease activity (78); transposase activity (2); ATP-dependent activity, acting on DNA (121); DNA-methyltransferase activity (5); DNA N-glycosylase activity (12); DNA polymerase activity (51); DNA demethylase activity (6); 5'-deoxyribose-5-phosphate lyase activity (7); cohesin loader activity (2); tyrosyl-DNA phosphodiesterase activity (2); DNA 5-methylcytosine dioxygenase activity (3); phosphodiesterase activity, acting on 3'-phosphoglycolate-terminated DNA strands (1); cohesin unloader activity (2); DNA/DNA annealing activity (6)
